Gene list: Acth-Secreting Pituitary Adenoma
Species: Homo sapiens
Database: Harmonizome dataset DisGeNET Gene-Disease Associations
Description: A functioning pituitary adenoma that characterized by excess cortisol a primary cause of Cushing's syndrome. (Human Disease Ontology, DOID_7004)
Link: https://www.disgenet.org/browser/0/1/0/C1306214
Set type: disease
Association: gene-disease associations curated from genetic association studies
Measurement: genetic association by data aggregation from genome-wide association and other genetic association studies

Genes (63):
- POU4F1 (POU class 4 homeobox 1)
- GH1 (growth hormone 1)
- BMP4 (bone morphogenetic protein 4)
- NR0B1 (nuclear receptor subfamily 0 group B member 1)
- TMED7 (transmembrane p24 trafficking protein 7)
- NR3C1 (nuclear receptor subfamily 3 group C member 1)
- LIFR (LIF receptor subunit alpha)
- GPR101 (G protein-coupled receptor 101)
- CRHR1 (corticotropin releasing hormone receptor 1)
- HDAC2 (histone deacetylase 2)
- AIP (AHR interacting HSP90 co-chaperone)
- BRAF (B-Raf proto-oncogene, serine/threonine kinase)
- USP8 (ubiquitin specific peptidase 8)
- PCSK1 (proprotein convertase subtilisin/kexin type 1)
- MC2R (melanocortin 2 receptor)
- GHRH (growth hormone releasing hormone)
- IFI27 (interferon alpha inducible protein 27)
- LINC02210-CRHR1 (LINC02210-CRHR1 readthrough)
- PROP1 (PROP paired-like homeobox 1)
- CDKN2C (cyclin dependent kinase inhibitor 2C)
- SST (somatostatin)
- TMED7-TICAM2 (TMED7-TICAM2 readthrough)
- DRD2 (dopamine receptor D2)
- USP48 (ubiquitin specific peptidase 48)
- MEN1 (menin 1)
- DCTN6 (dynactin subunit 6)
- HSD11B1 (hydroxysteroid 11-beta dehydrogenase 1)
- KLK10 (kallikrein related peptidase 10)
- TP53 (tumor protein p53)
- SSTR5 (somatostatin receptor 5)
- IGFBP3 (insulin like growth factor binding protein 3)
- PPARG (peroxisome proliferator activated receptor gamma)
- EGFR (epidermal growth factor receptor)
- NR1H3 (nuclear receptor subfamily 1 group H member 3)
- CDH1 (cadherin 1)
- PRKACA (protein kinase cAMP-activated catalytic subunit alpha)
- CDKN2A (cyclin dependent kinase inhibitor 2A)
- SSTR3 (somatostatin receptor 3)
- CRH (corticotropin releasing hormone)
- PAM16 (presequence translocase associated motor 16)
- PCSK2 (proprotein convertase subtilisin/kexin type 2)
- TIMP3 (TIMP metallopeptidase inhibitor 3)
- CIRBP (cold inducible RNA binding protein)
- POMC (proopiomelanocortin)
- CCND1 (cyclin D1)
- HSP90AA1 (heat shock protein 90 alpha family class A member 1)
- MAPK3 (mitogen-activated protein kinase 3)
- CDK3 (cyclin dependent kinase 3)
- CRHBP (corticotropin releasing hormone binding protein)
- ZNRD2 (zinc ribbon domain containing 2)
- TBX19 (T-box transcription factor 19)
- CDKN1A (cyclin dependent kinase inhibitor 1A)
- PSMD9 (proteasome 26S subunit, non-ATPase 9)
- CDKN1B (cyclin dependent kinase inhibitor 1B)
- CDKN2B (cyclin dependent kinase inhibitor 2B)
- GNAS (GNAS complex locus)
- GAPDH (glyceraldehyde-3-phosphate dehydrogenase)
- TXNIP (thioredoxin interacting protein)
- SFRP2 (secreted frizzled related protein 2)
- SSTR2 (somatostatin receptor 2)
- TICAM2 (TIR domain containing adaptor molecule 2)
- IFNG (interferon gamma)
- IL6 (interleukin 6)
